Organism: Homo sapiens
Source: miEAA, miRWalk GO mature

microRNAs (8):
- hsa-miR-155-5p
- hsa-miR-18a-5p
- hsa-miR-500a-5p
- hsa-miR-16-5p
- hsa-miR-30a-5p
- hsa-let-7b-5p
- hsa-miR-124-3p
- hsa-miR-148b-3p

microRNA set: GO0015187 glycine transmembrane transporter activity
